Organism: Candida albicans SC5314
Source: Candida Genome Database phenotype annotations

Genes whose perturbation gives this phenotype (1):
- MCU1 (Mcu1p): null, homozygous diploid, classical genetics, Lees GlcNAc medium at 25 or 37 deg PMID:25626172

Phenotype: utilization of carbon source: absent (N-acetylglucosamine)
Parent terms: is a utilization of carbon source: absent
